Osteoma cutis
Homo sapiens, Human Phenotype Ontology gene annotations

The term osteoma refers to the anomalous presence of ossification (bone formation) in the interior of the dermis or epidermis. The dermal or subcutaneous bone formation presents as stony hard nodules. The osteomata appear as irregular, hardened small nodules that are well circumscribed and generally of the same color as the skin.

Identifier: HP:0025027
Synonyms: Cutaneous osteosis; Miliary osteoma; Osteomatosis
Parent terms: is a Skin nodule

Genes with this phenotype in their diseases (1):
- GNAS (GNAS complex locus): progressive osseous heteroplasia (OMIM:166350); Pseudohypoparathyroidism type 1A (ORPHA:79443, occasional); Pseudohypoparathyroidism type 1C (ORPHA:79444, occasional); 1 more
